ATPCA (hydrochloride)
Homo sapiens, Probes & Drugs

Targets (17):
- GABRA6 (gamma-aminobutyric acid type A receptor subunit alpha6): biochemical pActivity 6.27
- GABRA2 (gamma-aminobutyric acid type A receptor subunit alpha2): biochemical pActivity 6.27
- GABRB1 (gamma-aminobutyric acid type A receptor subunit beta1): biochemical pActivity 6.27
- GABRG3 (gamma-aminobutyric acid type A receptor subunit gamma3): biochemical pActivity 6.27
- GABRR1 (gamma-aminobutyric acid type A receptor subunit rho1): biochemical pActivity 5.44
- GABRG2 (gamma-aminobutyric acid type A receptor subunit gamma2): biochemical pActivity 6.27
- GABRG1 (gamma-aminobutyric acid type A receptor subunit gamma1): biochemical pActivity 6.27
- GABRB2 (gamma-aminobutyric acid type A receptor subunit beta2): biochemical pActivity 6.27
- GABRA4 (gamma-aminobutyric acid type A receptor subunit alpha4): biochemical pActivity 6.27
- GABRE (gamma-aminobutyric acid type A receptor subunit epsilon): biochemical pActivity 6.27
- GABRA3 (gamma-aminobutyric acid type A receptor subunit alpha3): biochemical pActivity 6.27
- GABRP (gamma-aminobutyric acid type A receptor subunit pi): biochemical pActivity 6.27
- GABRA1 (gamma-aminobutyric acid type A receptor subunit alpha1): biochemical pActivity 6.27
- GABRA5 (gamma-aminobutyric acid type A receptor subunit alpha5): biochemical pActivity 6.27
- GABRB3 (gamma-aminobutyric acid type A receptor subunit beta3): biochemical pActivity 6.27
- GABRD (gamma-aminobutyric acid type A receptor subunit delta): biochemical pActivity 6.27
- GABRQ (gamma-aminobutyric acid type A receptor subunit theta): biochemical pActivity 6.27
